Transcription factor: nej (nejire)
Organism: Drosophila melanogaster
Source: TFLink, small- and large-scale evidence

Targets (2759):
14-3-3epsilon, 14-3-3zeta, 18w, 18w-RA, 4E-T, ab, Abca3, abd-A, Abd-B, Abp1, Acbp1, ACC, Ace, Achl, Acn, Acox57D-p, Acp26Ab, Act5C, Actbeta, Acyp2, Ada, Ada2a, Adar, Adat1, ADD1,
AdipoR, Aduk, Aef1, aft, AGO1, Agpat2, Agpat3, Agpat4, Ahcy, AhcyL2, AIMP2, Ak6, akirin, Akr1B, AlaRS-m, alc, Ald1, Aldh-III, Aldh-III-RE, Aldh-III-RI, Alg1, Alg3, Alh, Alh-RI, Alhambra,
ALiX, Alk, Alp1, Alp12, alph, alph-RE, alpha-catenin-related-RA, alpha-Catr, alpha-Man-Ia, alphaSnap, Alr, alt, Ama, AMPdeam, Amph, AMPKalpha, ana2, anon-WO0172774.89, Anp32a, AnxB11, AnxB9, aop, aos, AOX3, ap,
AP-2sigma, Apc, apolpp, APP-BP1, Appl, apt, apt-RB, Apt1, aqz, Arf4, ArfGAP1, Arfrp1, Argk1, Argp, Arl2, Arl8, arm, Arms, Arpc1, arr, Ars2, Art7, Art8, arx, Asator,
Asciz, ash2, aSMase, Atet, Atg1, Atg14, Atg18b, Atg4b, Atg5, atl, atos, Atox1, ATP6AP2, Atpalpha, ATPsynB, ATPsynbeta, ATPsynC, ATPsynD, ATPsynE, ATPsynF, ATPsynO, Atx2, Atxn7, Axn, az2,
bab2, babo, babos, Bacc, bam, barc, bark, baz, bbg, bbg-RC, BBS1, BBS1-RA, bbx, bc10, BCAS2, Bcat, bcd, BcDNA.GH02712, BcDNA.GH03108, BcDNA.GH08789, BcDNA.GH09358, BckdhA, BCL7-like, bdg, Bdp1,
beag, beat-Ia, beat-Ia-RA, bel, ben, Best1, beta-PheRS, beta4GalNAcTA, betaCOP, betaTub56D, betaTub60D, BHD, bi, Bicra, bip2-RA, Blm, Blos3, Blos4, blow, blow-RA, blow-RB, blp, blw, bmm, bnk,
BobB, bocks, bol, BP1011, br, brat, Brd7-9, Brd8, Bro, brv3, BRWD3, brwl, bs, btd, BthD, Btk, btn, btn-RA, Btnd, btz, btz-RB, Buffy, bug, BuGZ, bun,
bwa, Bx, Bx42, c(3)G, c11.1, c12.1, c12.2, C15, cactin, cad, Cadps, Caf1-180, Caf1-180-RB, Caf1-55, CAH8, CalpA, CalpB, Calr, Cals, caly, CaMKII, cana, CanA-14F, Cap-G, caps,
cathD, cbc, Cbl, Cbp20, Golgin97, Ccm3, CCT8, Ccz1, CD98hc, Cdc14, Cdc45, Cdc5, Cdc6, Cdc7, Cdep, cdi, cdi-RA, Cdk12, Cdk2, Cdk4, ced-6, Cep135, Cep97, cert, CG10077,
CG10098, CG1024, CG10249-RJ, CG10260-RB, CG10265-RB, CG10286, CG10338, CG10348, CG10353, CG10353-RD, CG10355, CG10373-RA, CG10383, CG10413, CG10433, CG10435, CG10445, CG10479, CG10509, CG10512, CG10512-RA, CG10543, CG10543-RC, CG10600, CG10602,
CG10638, CG10646, CG10727, CG10734, CG10738, CG10738-RA, CG1074, CG10864, CG10874, CG10874-RB, CG10903, CG10931, CG10947, CG10948, CG10948-RB, CG10949, CG10962, CG10982, CG11018, CG1103, CG11030, CG11071-RA, CG11076, CG11089, CG11110,
CG11123, CG11136-RA, CG11138-RC, CG1116, CG11180, CG11180-RA, CG11198-RA, CG11267, CG11307, CG11352-RD, CG11398, CG11403, CG11413, CG1142, CG11444, CG11454, CG11456, CG11473-RA, CG11504-RA, CG11523, CG11593, CG11686, CG11756, CG11776-RA, CG11806,
CG11808, CG11811, CG11825, CG11839, CG11839-RA, CG11857, CG11873-RA, CG11882, CG11885, CG11906, CG11935, CG11963-RB, CG11964, CG11970, CG11980, CG12054, CG12065, CG12075, CG12104, CG12107, CG12112, CG12121, CG12123, CG12129, CG12134,
CG12214-RB, CG12219, CG12236, CG12237, CG12290, CG12321, CG1233, CG12338-RA, CG1236, CG12391, CG12395, CG12402, CG12576, CG12589, CG12617, CG12617-RA, CG12643, CG12698, CG12702, CG12766, CG12848, CG12849, CG12851, CG12863, CG12863-RA,
CG12950-RA, CG12974, CG13001, CG13004, CG13004-RA, CG13032, CG13086, CG13124, CG13137, CG13177, CG13185, CG13192, CG13204, CG13218, CG13220, CG13227, CG13227-RA, CG13326, CG13344, CG13344-RA, CG13373, CG13484, CG13501, CG13560, CG13560-RA,
CG13599, CG13603, CG13631, CG13692, CG1371, CG13742, CG13748, CG13751, CG13762-RB, CG13766, CG13770, CG13775, CG13775-RA, CG13800-RA, CG13886, CG13917, CG13921, CG13921-RC, CG13949, CG14036, CG14036-RA, CG14047-RF, CG14050, CG1407, CG14130,
CG1416, CG14194, CG14220, CG14223, CG14235-RA, CG14252, CG14312, CG14314, CG14353-RA, CG14427, CG14434, CG14481, CG14502, CG14543, CG14561, CG14630, CG14630-RA, CG14650, CG14656-RA, CG14710, CG14721, CG14795, CG14805, CG14829, CG14855,
CG14879, CG14907, CG14907-RB, CG1492, CG14949, CG14965, CG14969, CG15022, CG15117, CG15117-RC, CG15120, CG15120-RA, CG15141, CG15236, CG15237, CG15308, CG15308-RB, CG15390, CG15435, CG15445, CG15456, CG15456-RA, CG15465, CG15528, CG15535,
CG15536, CG15561, CG15650, CG15650-RA, CG15744-RA, CG15771, CG15784, CG15814, CG15820, CG15861, CG1607, CG1632, CG16711, CG16717, CG16721, CG1677, CG16787, CG16833-RB, CG16888, CG16903, CG16953, CG17078, CG17090-RA, CG17110, CG17127,
CG17127-RA, CG17209-RC, CG17233, CG17249, CG17370-RC, CG1738, CG1750, CG17544, CG17625, CG17681, CG17681-RA, CG17689-RA, CG17735-RB, CG17746, CG17834, CG17838-RE, CG17838-RF, CG17841, CG17977, CG17982, CG18011, CG18048, CG18081, CG1809, CG1812,
CG18132, CG18170, CG18213, CG18213-RB, CG1835, CG18428, CG18428-RA, CG18528, CG18596, CG18659, CG18659-RA, CG18731, CG18731-RA, CG18766, CG18815-RA, CG1910, CG1951, CG1998, CG2017, CG2059, CG2100, CG2162, CG2211, CG2217, CG2225,
CG2246, CG2685, CG2694, CG2701, CG2747, CG2765, CG2790, CG2852, CG2921, CG2924, CG2931, CG2938, CG2972, CG2991, CG30051-RC, CG3009, CG30091, CG30091-RA, CG30096, CG30100, CG30110, CG30122, CG30122-RB, CG30289, CG30334,
CG30346, CG30349, CG30379, CG3038, CG30384, CG30387-RG, CG30389, CG30392, CG30392-RA, CG30394, CG3040, CG30414-RA, CG30466, CG30466-RA, CG30492, CG30492-RE, CG3085, CG3104, CG31041, CG31041-RA, CG31064, CG31064-RE, CG31087, CG31100, CG31122,
CG31123, CG31125, CG31126, CG31126-RA, CG31313, CG31367-RA, CG31381, CG31381-RA, CG31619-RB, CG31626, CG31626-RB, CG3163, CG31635, CG31650, CG31688, CG31789, CG31798, CG31800, CG31886, CG31974, CG31998, CG31998-RA, CG32016-RC, CG32091, CG32095,
CG32194, CG32195, CG32195-RA, CG32221, CG3226, CG32263-RA, CG32264, CG32264-RB, CG32264-RE, CG32264-RF, CG32280, CG32306-RD, CG32313, CG32316, CG32409, CG32428, CG32428-RA, CG32512, CG32521-RA, CG32536, CG32549-RA, CG32573, CG32573-RA, CG32626-RD, CG32679,
CG32679-RA, CG32685-RC, CG32708, CG32708-RA, CG32763-RA, CG32767, CG32767-RB, CG32772, CG32782-RC, CG32813, CG32813-RC, CG32813-RD, CG32813-RE, CG32832, CG32955, CG33017, CG33017-RB, CG33111, CG33116, CG33144, CG33155, CG33170, CG33170-RA, CG33181, CG33181-RD,
CG33203, CG33228, CG33228-RA, CG33232-RA, CG33260-RB, CG33260-RC, CG33298, CG33303-RA, CG33346, CG3335, CG33474, CG33474-RA, CG33493, CG33493-RA, CG33523, CG33523-RD, CG3356, CG3358, CG33635, CG33635-RA, CG33679, CG33679-RA, CG3368, CG33691-RB, CG3376,
CG33791, CG33791-RB, CG33932, CG33941, CG33947, CG33958, CG33960-RB, CG33977-RA, CG33995, CG34002, CG34002-RA, CG34021, CG34021-RA, CG34039-RA, CG34117, CG34117-RA, CG34133, CG34150, CG34164, CG3420, CG34213, CG34213-RA, CG34231, CG34290, CG34293,
CG34299, CG34300, CG34308, CG34313, CG34317-RA, CG34339-RB, CG34345, CG34346-RD, CG34348, CG34352-RA, CG34355, CG34396, CG34408, CG34417, CG3511, CG3529, CG3534, CG3548, CG3609, CG3618, CG3626, CG3641, CG3662, CG3698, CG3702,
CG3719, CG3732, CG3764, CG3770, CG3793, CG3808, CG3862, CG3894, CG3902, CG3909, CG3918, CG40191, CG40191-RB, CG4042, CG4069, CG4074, CG41128, CG4119, CG4174, CG4186, CG4199, CG42238, CG42238-RA, CG42245, CG42245-RA,
CG42258, CG42260, CG42260-RA, CG42303-RA, CG42304, CG42306, CG42327, CG42340, CG42354, CG42372, CG42372-RA, CG4239, CG42445, CG42492-RC, CG42495, CG42496, CG42497, CG42507, CG42512, CG42516, CG42526, CG42663, CG42663-RB, CG42724, CG42740-RA,
CG42775-RA, CG4282, CG42832, CG4293, CG4297, CG4301, CG43102, CG43103-RA, CG43113, CG43124, CG43124-RA, CG4318, CG43192, CG43210, CG43293, CG4332, CG43367, CG43658, CG43736, CG43739, CG43783, CG43844, CG44014, CG44242, CG44249,
CG44286, CG4476, CG44774, CG4496, CG4497, CG45218, CG4537, CG4565, CG4570, CG4598, CG46280, CG46281, CG4630, CG46306, CG46307, CG4678, CG4733, CG4806, CG4820, CG4826, CG4896, CG4911, CG4914, CG4935, CG4942,
CG4975, CG4984, CG5004, CG5056, CG5087, CG5103, CG5114, CG5134, CG5196, CG5274, CG5290, CG5355, CG5364, CG5377, CG5447, CG5455, CG5478, CG5500, CG5611, CG5653, CG5676, CG5687, CG5776, CG5787, CG5800,
CG5805, CG5822, CG5835, CG5861, CG5885, CG5888, CG5916, CG5946, CG5953, CG6001, CG6023, CG6083, CG6118, CG6294, CG6299, CG6301, CG6310, CG6316, CG6321, CG6325, CG6333, CG6340, CG6418, CG6428, CG6465,
CG6470, CG6529, CG6574, CG6607, CG6665, CG6689, CG6695, CG6701, CG6707, CG6726, CG6761, CG6788, CG6843, CG6845, CG6878, CG6908, CG6983, CG7006, CG7059, CG7099, CG7101, CG7130, CG7133, CG7148, CG7156,
CG7220, CG7246, CG7255, CG7272, CG7275, CG7289, CG7326, CG7341, CG7386, CG7458, CG7477, CG7484, CG7546, CG7600, CG7646, CG7656, CG7668, CG7692, CG7728, CG7744, CG7849, CG7879, CG7903, CG7914, CG7920,
CG7943, CG7945, CG7950, CG7970, CG8020, CG8031, CG8036, CG8042, CG8051, CG8064, CG8066, CG8093, CG8097, CG8132, CG8149, CG8176, CG8243, CG8281, CG8289, CG8292, CG8312, CG8353, CG8366, CG8388, CG8389,
CG8435, CG8441, CG8446, CG8446-RE, CG8461, CG8569, CG8620, CG8642, CG8668, CG8673, CG8675, CG8677, CG8728, CG8778, CG8788, CG8814, CG8818, CG8861, CG8908, CG8929, CG8939, CG8950, CG9008, CG9143, CG9171,
CG9205, CG9215, CG9216, CG9222, CG9240, CG9328, CG9555, CG9577, CG9599, CG9626, CG9667, CG9674, CG9727, CG9752, CG9775, CG9784, CG9798, CG9837, CG9921, CG9945, CG9948, CG9992, chas, Chchd2, CheA56a,
CheB93a, chic, chinmo, ChLD3, Chmp1, chn, CHOp24, Chrac-16, Chsy, ci, Ciao1, CIAPIN1, cib, cic, cid, cindr, Cipc, Cirl, Cisd2, ck, Cka, ckn, Cks30A, Claspin, Clc,
Clic, CLIP-190, ClpX, clt, clu, cnc, cnn, cno, Cnx99A, Cont, Coq2, Coq9, cora, Corin, corn, Cortactin, corto, COX4, COX5B, COX6B, COX7A, COX7AL2, COX7C, COX8, Cp110,
Cp110-RC, cpa, cpo, Cpr60D, CPT2, CR14117, CrebA, CrebB, Creld, Crk, croc, crol, crq, Crtc, Csk, CSN3, CSN6, Csp, ct, ctrip, Cubn2, cuff, Cul5, cutlet, cv-2,
CycB, CycC, CycE, CycG, CycH, CycH-RA, Cyfip, Cyp1, Cyp6a2, Cyp6a22, Cyp6a8, Cyp6u1, Cyp6v1, cype, Cypl, Cys, Cyt-b5, Cyt-c1, D19A, D19B, D2hgdh, da, DAAM, Daao1, Dab,
dac, Dak1-RA, dap, Dap160, dbeta3GnT, Dbp45A, dC1GalT6, DCAF12, dco, Dcr-2, Dcr-2-RA, DCTN3-p24, Dek, Dek-RC, Der-2, Df31, Dfd, Dgk, Dgkepsilon, Dgp-1, dgt1, dgt3, Dhc36C, Dhc64C, Dhdds,
Dhpr, Diap1, Diap2, dib, Dic1, dikar, Dip-B, Dip-C, Dis3, Dis3-RA, disco, disco-r, disp, Dlc90F, Dlip3, dlp, dmt, Dmtn, Dnaaf5, DnaJ-1, DnaJ-H, DnaJ-H-RB, DNAlig3, dnc, dnt,
Doa, dock, dod, Dok, Dolk, dom, Dora, Dp, Dp1, dp22, Dph1, Dpm3, Dpp10, DppIII, dpr14, dpr18, dpr19, dpr2, Drak, Drat, dre4, Drep-2-RC, Drep2, Drgx, drm,
dro6-RA, Droj2, drongo, drongo-RC, drongo-RE, drpr, Drsl1, Drsl6, ds, Dscam1, Dsp1, Duba, DUBAI, dup, dUTPase, dve, Dyrk2, Dyrk3, Dys, Dysb, e(r), E(spl)m8-HLH, E2f2, E3, E5,
Eaf, Eaf6, eas, east, east-RB, ebo, ec, EcR, EDTP, eEF1alpha1, eEF1gamma, eEF2, eEF5, eEFSec, Efa6, eff, Efr, Egfr, egl, eIF2alpha, eIF2B-gamma-RA, eIF2Bbeta, eIF2Bdelta, eIF2Bgamma, eIF3a,
eIF3b, eIF3d1, eIF3e, eIF3h, eIF4A, eIF4E6, eIF4EHP, eIF4G2, eIF6, Eip63E, Eip75B, elB, Elba1, elg1, EloB, EloC, Elp1, Elp2, emc, EMC2A, ems, en, ena, enc, EndoB,
EndoGI, Ent1, Ent2, Epac, eRF1, eRF3, erm, Ero1L, ERp60, Etf-QO, Ets96B, Ets97D, ewg, ex, ey, eyg, eyg-RA, faf, fal, Fam92, Fancd2, FANCI, fand, fas, fas-RA,
Fas2, FASN1, fax, FBXO11, Fcp1, fd102C, Fem-1, feo, FER, Fer1HCH, Fer1HCH-RB, Fer2LCH, fh, Fib, Fili, Fili-RC, Fitm, fj, Fkbp12, Fkbp39, Flacc, fliI, fln, flw, Fmr1,
fog, foi, fok, for, form3, form3-RA, FoxK, foxo, frj, Frl, fru, fry, fs(1)h, fs(1)N, fs(1)Yb, Fsn, ftz, ftz-f1, FucT6, FucTB, Fur1, Fur2, fwd, fz, fz3,
fzr, g, G9a, Gabat, galectin, galectin-RA, Galphai, Galphas, gammaSnap1, gammaTub37C, Gart, Gas41, GatA, GATAd, GatB, gb, gce, gce-RA, Gclm, GCS1, GCS2alpha, Gdh, Gdi, Gef26-RC, GEFmeso,
Gen, Gfat2, Ggamma1, gh06087, Gint3, gish, Git, GLaz, GLaz-RA, GlcAT-S, GlcT, glec, Glos, GLS, glu, Glut1, Glut4EF, Glys, GM130, Gmap, Gmer, GNBP3, gny, goe, Golgin104,
Gp150, Gp150-RC, Gp93, Gpat4, Gpdh1, gpp, Gr63a, Gr97a, Gr9a, GramD1B, Grip91, gro, Grp170, grsm, Grx1, gs, gsb-n, GstD1, GstD2, GstD3, GstD5, GstE14, GstE3, GstE5, GstE6,
GstO1, GstT4, Gtp-bp, Gug, GYC, Gyc76C, gzl, H15, Hacd2, halo, halo-RB, hang, Hat1, Hcf, HDAC1, heca, Hel25E, HemK1, hemo, heph, her, Hexo2, hh, Hibch, Hil,
Hip1, Hipk, Hira, His3.3A, His4:CG31611, HisRS, Hk, Hmbs, HmgD, Hmgs, Hmt-1, Hnf4, Ho, homer, homer-RB, hook, hop, Hou, how, Hph, hpo, hppy, HPS1, Hr3, Hr39,
hrg, Hrs, Hsc70-3, Hsc70-4, Hsp110, Hsp22, Hsp23, Hsp26, Hsp60A, Hsp60C, Hsp68, Hsp70Ba, Hsp83, HSPC300, hth, htk, htl, hts, HUWE1, hwt, Hyccin, Hydr1, Hydr2, icln, ida,
ida-RA, Idgf2, Idh, Idh-RC, Idh3b, Idh3g, Idi, if, Ifrd1, IFT52, Ilk, imd, Imp, ImpL2, inc, Ing3, Ing5, insb, insc, IntS10, IntS6, IntS8, inv, Inx2, Inx3,
Ip259, IPIP, Ir-RC, Ir60b, Ir7b, Irbp18, Irc, Irk1, Irp-1A, isoQC, Ist1, Itgbn, Iyd, jagn, jar, Jarid2, Jasper, JhI-21, jigr1, JIL-1, jim, jing, JMJD7, jog-RB, Jon65Ai,
jumu, Jupiter, jvl, Jwa, Kank, Kap3, Karybeta3, kay, Kdm3, Kdm5, kdn, Keap1, Kebab, kek1, kek1-RA, ken, Khc, Khc-73, kis, kis-RA, kis-RC, klar, Klp31E, Klp64D, Klp67A,
Klp98A, klu, koko-RF, KP78a, KP78b, Kpc2, Kr-h1, Krn, kst, kug, kuk, kuk-RB, Kul, Kyat, L, l(1)10Bb, l(1)G0289, l(1)G0320, l(2)05714, l(2)05714-RB, l(2)34Fd, l(2)gd1, l(2)k04810, l(2)k09022, l(2)k09848,
l(2)not2, l(2)tid, l(3)05822, l(3)80Fj, l(3)82Fd-RB, l(3)82Fd-RG, l(3)82Fd-RJ, l(3)82Fd-RM, l(3)82Fd-RN, l(3)82Fd-RQ, l(3)87Df, l(3)neo38, La, lab, Lac, lace, Lam, LamC, LanA, LanB1, larp, lbe, ldbr, lds, lectin-22C,
lectin-24Db, Letm1, LeuRS-m, lgs, Lhr, lig, lilli, Lim1, LIMK1, lin, lin-52, lincRNA.331, Liprin-alpha, Lipt1, Lis-1, Lk6, Lnk, Lon, lqf, Lrch, LRR, Lrt, Lsm12a, LSm7, LTV1,
M7BP, mab-21, Mabi, Mad1, maf-S, mam, mamo, mamo-RC, Manf, mars, Mat1, mats, Mau2, MBD-R2, mbl, Mbs, Mbs-RA, mbt, Mcm2, Mcm3, Mco4, MED10, MED15, MED17, MED19,
MED23, MED24, MED26, MED4, MED9, Mef2, mEFG1, mEFTs, Megf8, mei-38, mei-9, Meics, Meltrin, Membrin, Men-b, MEP-1, MetRS-m, Mettl14, Mettl3, mfas, mfas-RG, mfas-RJ, mfas-RK, mfas-RO, mfrn,
Mgat1, Mgat2, Mgat4a, mge, mgl, mi, Mi-2, mia, mia-RA, mia-RB, mib2, Mic26-27, Mical, MICAL-like, mid, mIF2, Mink, mip120, mip40, miple2, mirr, Mkk4, Mkp3, Mkrn1, Mlc-c,
mldr, mlt, MME1, Mmp1, Mmp1-RC, Mmp1-RD, mnb, Mnr, Mnt, Mo25, Mob4, Moca-cyp, Mocs1, mod(mdg4), Moe, moi, mora, Mov10, Mpp6, MrgBP, Mrgn1, mrj, MRP, mRpL1, mRpL13,
mRpL2, mRpL2-RA, mRpL33, mRpL42, mRpL47, mRpL50, mRpL52, mRpL53, mRpL55, mRpL9, mRpS11, mRpS18C, mRpS21, mRpS25, mRpS31, mRpS34, mRpS9, mrt, msi, msi-RB, msl-3, msn, Msp300, msps, MsrA,
Mst85C, Mt2, mtd, MTF-1, mthl1, mthl3, mthl7, Mtl, Mtpalpha, mts, mtsh, mTTF, mub, mura, mura-RC, mus101, mus101-RA, Mybbp1A, myo, Myo31DF, Myo61F, Myo81F, MYPT-75D, mys, N,
Naa40, Nab2, nac, Nacalpha, NaCP60E, Nadk1a, Nadk2, Nak, NaPi-III, NAT1, Naus, Nbr, NC2beta, Nca, ncm, Ncoa6, Nct, ND-13A, ND-13B, ND-19, ND-39, ND-75, ND-B12, ND-B14.7, ND-B16.6,
ND-B22, ND-B8, Ndae1, Ndc80, Ndf, Ndfip, NdufA3, Neb-cGP, nej, Nelf-E, nemy, Nep7, Nepl8, nero, neur, NFAT, Nhe2, nito, nkd, Nmdmc, nmdyn-D6, nmdyn-D7, nmo, Nnf1a, Nnk,
nod, nolo, nonA-l, nop5, Nop56, Nopp140, norpA, Not1, Not1-RE, Not3, NP15.6, Npl4, Nrg, nrm, Nrt, nrv1, nrv2, Nrx-1, Ns1, Nsf2, Nt5b, ntc, NTPase, NtR, NtR-RA,
nub, NUCB1, nudC, nudE, nuf, nuf-RB, Nulp1, numb, Nup133, Nup153, Nup154, Nup205, Nup35, Nup358, Nup37, Nup44A, Nup54, Nup58, Nup75, Nup93-1, Nxf3, Nxt1, Oatp74D, obe, Obp51a,
oc, Odj, Oga, Ogdh, ogre, opa, Opa1, opa1-like-RA, Optix, or, Or88a, Or9a, orb2, Orc1, Orc3, Orc4, Orc5, Orcokinin, ORF1, Os-C, Osbp, OstDelta, Ostgamma, OtopLa, otp,
otu, out, ox, oys, P32, p38b, P58IPK, P5CDh1, P5cr, p8, Pa1, pAbp, pain, Pak, Pal1, pan, PAN3, PAPLA1, Papst2, par-1, park, pasha, pasha-RA, pasi1, pasi2,
Pat1, Patronin, Pax, Pax-RF, pbl, Pbp49, Pbp95, Pc, PCID2, Pcif1, PCNA, pcs, pcx, Pcyt1, PDCD-5, Pde11, Pde8, Pdi, Pdk, Pdk1, PDZ-GEF, Pef, Pep, Pex1, Pex14,
Pex16, Pex19, Pex2, Pfas, Pgam5, pgant10, Pgant4, Pgant6, Pgant7, Pgi, Pgk, Pglym78, PGRP-LA, PGRP-SB1, ph-d, ph-d-RB, Phae1, Phf7, PhKgamma, PhKgamma-RA, phtm, phr6-4, Phs, PI31, Pi3K68D,
Pi4KIIalpha, Pi4KIIalpha-RB, Pi4KIIIalpha, pico, Picot, Piezo, Pif1, Pif1A, Pif1B, PIG-B, PIG-F, PIG-H, PIG-N, PIG-P, PIG-Wa, pigeon, Pih1D1, Pino, pinta, PIP4K, pippin, Pits, Pitslre, Pka-R1, Pkc98E,
Pkn, Plekhm1, PlexA, plexA-RB, PlexB, Pli, Plp, plu, PMCA, PNKP, Pnn, pnr, pnt, Poc1, Pof, DNApol-epsilon, DNApol-epsilon-RA, PolA2, POLDIP2, PolE1, PolE4, PolI, polo, Polr1E, Polr1H, Polr2D,
Polr2J, Polr2L, Polr3A, Pomp, Pop1, Pop4, porin, Poxm, Pp1alpha-96A, Pp4-19C, Ppa, Ppcdc, Ppcs, ppk29, ppk3, ppk5, ppl, PPP1R15, pps, pps-RA, prage, Prat, prd, pre-mod(mdg4)-AA, pre-mod(mdg4)-AB,
pre-mod(mdg4)-AD, pre-mod(mdg4)-AE, pre-mod(mdg4)-C, pre-mod(mdg4)-E, pre-mod(mdg4)-N, pre-mod(mdg4)-O, pre-mod(mdg4)-U, pre-mod(mdg4)-V, pre-mod(mdg4)-W, pre-mod(mdg4)-X, pre-mod(mdg4)-Y, Prestin, Prestin-RA, Prim2, primo-1, PRL-1, prod, prominin-like, ProRS-m, Prosalpha3, Prosbeta1, Prosbeta2R2, Prosbeta6, Prp3, Prp8,
Prx5, ps, ps-RK, Psf3, PsGEF, ptc, pths, Ptp10D, Ptp4E, Ptp4E-RC, Ptp52F, Ptx1, pug, pum, Pur-alpha, put, put-RA, Pvf2, Pvr, Pvr-RA, Pvr-RF, px, px-RC, PXo, pyd,
pyd-RJ, pygo, PyK, Pym, pzg, QIL1, qkr58E-3, Rab1, Rab14, Rab2, Rab26, Rab27, Rab6, Rab7, Rab8, Rab8-RA, Rabex-5, RabGGTa, RabX1, Rac2, Rack1, Rad23, Rae1, RAF2, RagA-B,
RagC-D, Rala, Rap1, Rap2l, RapGAP1, Ras64B, raskol, RASSF8, raw, rb, Rb97D, Rbbp5, Rbfox1, Rbpn-5, Rcd5, rdgA, rdgB, rdx, RecQ4, RecQ4-RA, RecQ5, RecQ5-RB, ReepB, ref(2)P, Regnase-1,
regucalcin, regucalcin-RD, Rel, Remo, Reps, Rexo5, RfC38, RFeSP, Rfx, Rfx-RA, rg, Rh4, Rh5, rhea, rhea-RA, Rho1, RhoGAP15B, RhoGAP15B-RB, RhoGAP18B, RhoGAP18B-RD, RhoGAP19D, RhoGAP54D, RhoGAP71E, RhoGAPp190, RhoGEF3,
RhoGEF4, RhoL, Rif1, rig, Rim2, rin, Rip11, Rlip, Rme-8, Rme-8-RA, RN-tre, RNaseX25, Rnf11, Rnf146, RnpS1, RnrS, ro, robo-RB, robo1, robo2, Roc2, rod, roh, Rok, Rop,
RPA1, RpL14, RpL15, RpL17, RpL22, RpL23A, RpL24, RpL26, RpL27A, RpL3, RpL32, RpL34b, RpL35A, RpL36, RpL36A, RpL37-1, RpL39, RpL4, RpL40, RpL41, RpL6, RpL7-like, RpL7A, RpL8, RpL9,
RpLP0, RpLP0-like, Rpn1, Rpn2, Rpn5, Rpp14a, Rpp20, Rpp30, rpr, RpS10b, RpS12, RpS14a, RpS14b, RpS17, RpS18, RpS19a, RpS2, RpS21, RpS23, RpS24, RpS25, RpS26, RpS27, RpS27A, RpS28a,
RpS28b, RpS4, RpS5a, Rpt1, Rpt2, Rpt4, Rpt4-RA, Rpt6, Rrp42, Rrp5, Rrp6, Rrp6-RB, Rs1, Rtf1, RtGEF, Rtnl1, Rtnl1-RD, RYBP, S1P, S6kII, SA1, sac, SAK, salm, salr,
Samuel, Sap-r, Sap130, Sar1, Sara, Sarm, Sas-6, sav, sbb, Sbds, Sc2, Sc2-RA, SC35, SC35-RB, scaf, scaf6, SCaMC, Scamp, scat, Sce, scf, Scgalpha, schlank, scny, Scr,
scramb1, Scsalpha1, ScsbetaA, scyl, sd, Sdb, Sdc, SdhBL, SdhD, Sec10, Sec31, Sec61gamma, Sec71, Sec8, Secp43, SelG, SelR, Sema1a, Sema1b, Sema2a, Sema2b, Sema5c, senju, Sep4-RG, Sep5-RB,
Septin1, Septin4, Septin5, Serinc, sesB, Sesn, Set1, Set2, Set8, Sf3a1, Sf3b3, sfl, Sfp26Ad, sgg, sgll, Sgs7, Sgt1, Sh3beta, Shab, Shark, shg, shi, Shmt, shop, shot,
shtd, shv, sicily, sick, side-VII, sif, sima, simj, Sin3A, Sirt1, siz, skd, Skp2, SkpB, skpB-RA, sktl, sky, Slbp, Sld5, slgA, sli, Slimp, SLIRP2, slmo, slow,
Slu7, sm, SMC1, SmD2, smg, Smg5, smo, Smox, Smyd4-4, Smyd5, SNF4Agamma, Snp, snRNP-U1-70K, SNRPG, Snup, Snx16, Snx27, Snx3, Snx6, Socs16D, Socs16D-RA, Socs36E, Sos, sowah, Sox102F,
Sox14, SoxN, Spag1, Spase12, Spc105R, Spc105R-RA, Spc25, SpdS, spel1, spen, spi, spidey, spin, spirit, spn-A, spn-D, Spn42De, Spn88Eb, SppL, Spps, spri, Spt, Spt-I, Spt20, Spt3,
Spt6, Spt7, spz6, sqd, sqh, Sqor, sr, Src64B, Srp14, Srp14-RB, Srp54k, SRPK, SRPK-RA, SRPK-RB, SRPK-RC, Sry-delta, ss, Ssb-c31a, ssp, ssp2, Ssrp, Ssu72, stas, stc, stck,
step, stil, Stip1, stl, stmA, Stoml2, strat, Strump, Stt3B, STUB1, stumps, stwl, sty, Su(dx), Su(H), Su(Tpl), Su(var)205, Su(z)2, sub, Sugb, Suv3, Svil, svr, Sxl, Synj,
Syp, Syx13, Syx17, Syx18, Syx4, Syx5, Syx7, t-cup, T48, Tab2, Taf1, Taf10, Taf10b, Taf12, Taf2, Taf3, Taf4, Taf9, tai, tai-RA, Tak1, Tango1, Tango6, tant, Tapdelta,
Targ3, Tasp1, Tbcb, Tbcc, Tbce, Tbp, Tcs3, Tcs6, Tdg, Tdrd3, tef, tefu, tei, Tep2, Tep3, Tep4, TepIV-RA, TER94, Tet, tex, tey, TfIIA-S, TfIIEalpha, TfIIFalpha, Tgi,
tgo, Tgs1, Thd1-RA, Tim10, Tim8, timeout, tin, tinc, Tis11, tko, tkv, tkv-RA, tkv-RC, Tlk, tlk-RC, Tm1, TM9SF4, Tmem18, Tmem214, Tmep, TMS1-RA, tna, tna-RB, Tnks, Tob,
toc, toc-RF, Toll-7, Tollo, Tom, Tom20, Tom70, Top1, tos, tou, toy, TP53INP, Traf4, TRAM, trbd, trbl, trc, Trc8, Treh, Trf4-1, trh, trio, trio-RA, trio-RE, Trissin,
Trl, trmt44, Trmt6, Trp1, Trp1-RB, Trpgamma, Trs20, trsn, trx, Trxr1, Tsc1, Tsen15, Tsen34, tsh, Tsp26A, Tsp86D, Tsp96F, Ttc19, ttk, TTLL4A, tty, tud, tutl, twe, twi,
tws, tzn, U2A, U2af38, U3-55K, Uba1, Uba5, Ubc2, Ubc4, UbcE2H, UbcE2M, Ube3a, Ube4B, Ubi-p5E, Ubi-p63E, Ublcp1, Ubr1, Uch-L5, Uck, Ude, Uev1A, Ufc1, Ufd1, Ufsp1, Ugalt,
Ugt302C1, Ugt37D1, UK114, Ulp1, unc, unc-104, Unc-115a, unc-4, unc-5, Unc-76, Unr, upd2, UQCR-14, UQCR-C1, UQCR-Q, Uros1, ush, Usp1, Usp10, Usp15-31, Usp2, Usp30, Usp32, Usp47, Utx,
Uxs, vap, Vap33, velo, vers, vg, Vha100-2, Vha13, Vha14-1, Vha16-1, Vha44, Vha55, VhaAC39-1, VhaM9.7-b, VhaM9.7-c, VhaSFD, vig, vih, Vinc, vkg, vkg-RA, vlc, vls, Vml, Vps24,
Vps26, Vps28, Vps33B, Vps35, Vps8, Vsx1, Vsx2, Vta1, Vti1a, Vti1b, vvl, wake, wap, wapl, WASp, waw, wb, wb-RB, Wbp2, wcd, wdn, WDR79, Wdr92, wech, Wee1,
wfs1, wg, wge, wnd, Wnk, wol, Wsck, wun, wun2, xmas, Xpc, Xrcc2, Xrp1, yki, yps, yuri, ZAP3, zda, zetaCOP, zetaCOP-RA, zf30C, zfh1, zfh2, Zif, Zip102B,
Zip99C, Zir, Ziz, Zn72D, ZnT41F, ZnT77C, zpg, Zyx
